zinc ion binding
Canis lupus familiaris, Gene Ontology annotations

Binding to a zinc ion (Zn).

Identifier: GO:0008270
Synonyms: zinc binding; Zn binding
Parent terms: is a transition metal ion binding
Aspect: molecular function
Evidence codes: IBA biological aspect of ancestor; IEA electronic annotation; ISS sequence or structural similarity

Genes annotated directly (3):
- PLA2G15 (phospholipase A2 group XV): enables, ISS; IEA
- TES (testin LIM domain protein): enables, IEA; ISS
- ZNG1 (Zn regulated GTPase metalloprotein activator 1): enables, IBA

Genes annotated directly: enables, IEA (649):
A0A8I3M830, A0A8I3MSU0, A0A8I3MU41, A0A8I3NL08, A0A8I3P1G5, A0A8I3PN41, A0A8I3PNC6, A0A8I3PSF2, A0A8I3PU14, A0A8I3PVE9, A0A8I3PX46, A0A8I3Q2T6, A0A8I3Q7Q0, A0A8I3RTP6, A0A8I3RU19, A0A8I3RVG4, A0A8I3S0P7, A0A8I3S6K2, A0A8I3SB09, AARS1, AARS2, ACE, ACMSD, ADA, ADAMTS1,
ADAMTS15, ADAMTS2, ADAMTS20, ADAMTS4, ADAMTS5, ADAMTS8, ADAMTS9, ADAT2, AEBP1, AFG3L2, AGBL1, AGBL2, AGBL3, AGBL5, AGTPBP1, AICDA, AIRE, ALAD, ALKBH8, ANAPC11, ANKIB1, ANPEP, AOPEP, APEX2, APOBEC1,
APOBEC3Z1, APOBEC3Z3, AR, ARIH1, ARIH2, ASTL, ATAD3A, ATXN7L3, BEND5, BHMT, BHMT2, BIRC2, BLM, BLVRA, BMI1, BMP1, BRAP, BRCA1, CA1, CA10, CA11, CA12, CA13, CA14, CA2,
CA3, CA4, CA5A, CA5B, CA6, CA7, CA8, CA9, CAD, CALB1, CD4, CDA, CDADC1, CDO1, CHURC1, CIZ1, CLIP1, CNBP, COQ4, CPA1, CPA2, CPA3, CPA4, CPA5, CPA6,
CPB1, CPB2, CPD, CPE, CPM, CPN1, CPO, CPSF4, CPXM1, CPXM2, CPZ, CRBN, CREBBP, CRYZ, CUL9, CXXC1, CXXC4, CXXC5, CYLD, D2HGDH, DBF4, DBF4B, DCTD, DHH, DMD,
DNAJC21, DNLZ, DNMT1, DNPEP, DPP3, DRP2, DTNA, DTNB, DTX1, DTX2, DTX4, DYTN, EARS2, EGR1, EHMT1, EHMT2, ENPEP, ENPP2, ENPP5, ENPP7, EP300, EPRS1, ERAP1, ERI2, ESCO1,
ESR1, ESR2, ESRRA, ESRRB, ESRRG, FBXL19, FBXO11, FBXO30, FBXO40, FBXO43, FNTB, GALT, GATA1, GATA2, GATA3, GATA4, GATA5, GATA6, GATAD1, GATAD2B, GCH1, GCM1, GDA, GLO1, GLRA1,
GTF2B, HDAC6, HERC2, HHIP, HIF1AN, HLTF, HNF4A, HNF4G, IFIH1, IGHMBP2, IKZF4, ISCU, KAT6A, KAT7, KCMF1, KDM1B, KDM2A, KDM2B, KDM4A, KDM4B, KDM5A, KDM7A, KMT2A, KMT2B, L3MBTL1,
L3MBTL2, L3MBTL3, L3MBTL4, LACTB2, LANCL1, LHX1, LHX3, LHX4, LHX5, LIG3, LIN28B, LITAF, LMCD1, LNPEP, LOC119864875, LOC119866232, LOC119867740, LOC119872826, LOC119876038, LOC478089, LOC485143, LOC490972, LOC607038, LOC608075, LTA4H,
LTN1, LVRN, MAP3K1, MARCHF1, MARCHF10, MARCHF11, MARCHF2, MARCHF3, MARCHF4, MARCHF5, MARCHF6, MARCHF7, MARCHF8, MARCHF9, MATR3, MBD1, MBTD1, MEFV, MEP1A, MEP1B, MIB1, MIB2, MID1, MID2, MIS18A,
MMP1, MMP11, MMP12, MMP13, MMP14, MMP15, MMP16, MMP17, MMP19, MMP2, MMP20, MMP21, MMP23, MMP24, MMP25, MMP26, MMP27, MMP28, MMP3, MMP7, MMP8, MMP9, MNAT1, MORC1, MORC2,
MORC3, MORC4, MPI, MSRB1, MSRB2, MSRB3, MT-III, MTR, MYCBP2, MYT1, MYT1L, NANOS1, NANOS2, NANOS3, NAPEPLD, NBR1, NEIL1, NEIL2, NEIL3, NFX1, NFXL1, NOAZFP, NPEPPS, NQO2, NR1D1,
NR1D2, NR1H2, NR1H3, NR1H4, NR1I2, NR1I3, NR2C1, NR2C2, NR2E1, NR2E3, NR2F1, NR2F2, NR2F6, NR3C1, NR3C2, NR4A1, NR4A2, NR4A3, NR5A1, NR5A2, NR6A1, NSMCE2, NT5E, NUDT3, OIP5,
OPRL1, OTUD7A, OTUD7B, PAM, PARP1, PDE2A, PDZRN3, PEG10, PEX10, PEX12, PEX2, PGLYRP1, PGLYRP2, PGR, PHC1, PHC2, PHC3, PHF2, PIAS1, PIAS2, PIAS3, PIAS4, PITRM1, PLSCR1, PML,
POLE, POLR1A, POLR1B, POLR1H, POLR2I, POLR3A, POLR3B, POLR3K, PPARA, PPARD, PPARG, PRICKLE1, PRICKLE2, PRICKLE3, PRICKLE4, PRIM1, PRKCA, PRKCB, PRKCG, PRKN, PTER, PTGR3, PTPN1, QPCTL, RABGEF1,
RABGGTA, RABIF, RAG1, RAG2, RARA, RARB, RARG, RASGRP1, RBBP6, RBM20, RBM4B, RBX1, RC3H1, RCHY1, RECQL4, RNF125, RNF139, RNF14, RNF144A, RNF144B, RNF145, RNF146, RNF151, RNF167, RNF19A,
RNF19B, RNF2, RNF207, RNF216, RNF217, RNF24, RNF31, RNF4, RNF41, RNF7, RNPEP, RNPEPL1, RORA, RORB, RORC, RPP21, RPS29, RTL4, RTN4IP1, RXRA, RXRB, RXRG, S100A13, S100A5, SAMD10,
SAMHD1, SAP30L, SCAPER, SEC23A, SEC23B, SEC24C, SETDB1, SETDB2, SETMAR, SF1, SF3A2, SF3A3, SIAH1, SIAH2, SIRT2, SIRT3, SIRT4, SIRT5, SKI, SLC39A4, SLU7, SMPD1, SMPDL3A, SMPDL3B, SNCA,
SNRPC, SOBP, SORD, SPG7, SQSTM1, SREK1IP1, SRSF7, ST18, SUPT4H1, SUV39H1, SUV39H2, TAB2, TADA2A, TADA2B, TARS1, TCEA1, TCEA3, TET1, TET2, TET3, THRA, THRB, TIMP1, TK1, TLL1,
TLL2, TNFAIP3, TNP2, TOP3A, TRAF2, TRAF3, TRAF4, TRAF5, TRAF6, TRAF7, TRHDE, TRIM10, TRIM11, TRIM13, TRIM14, TRIM16, TRIM2, TRIM21, TRIM22, TRIM23, TRIM24, TRIM27, TRIM28, TRIM29, TRIM3,
TRIM32, TRIM33, TRIM35, TRIM36, TRIM37, TRIM38, TRIM4, TRIM41, TRIM42, TRIM44, TRIM45, TRIM46, TRIM47, TRIM50, TRIM52, TRIM54, TRIM55, TRIM56, TRIM58, TRIM59, TRIM6, TRIM62, TRIM63, TRIM65, TRIM66,
TRIM67, TRIM68, TRIM7, TRIM71, TRIM72, TRIM77, TRIM80, TRIM9, TRIML2, TRIP12, TRIP4, TRIT1, TRPS1, TTF2, TUT4, TUT7, UBA5, UBR1, UBR2, UBR3, UBR4, UBR5, UBR7, UHRF1, UPF1,
USP13, USP16, USP20, USP22, USP3, USP33, USP39, USP44, USP49, USP5, UTRN, VAT1, VAT1L, VDR, WBP4, WT1, YPEL, YPEL1, YPEL4, YPEL5, ZACN, ZBBX, ZC3HC1, ZCCHC10, ZCCHC12,
ZCCHC13, ZCCHC14, ZCCHC17, ZCCHC2, ZCCHC24, ZCCHC3, ZCCHC4, ZCCHC7, ZCCHC8, ZCCHC9, ZCRB1, ZCWPW1, ZCWPW2, ZDBF2, ZDHHC20, ZFAND1, ZFAND2A, ZFAND2B, ZFAND3, ZFAND4, ZFAND5, ZFAND6, ZFHX2, ZFHX3, ZFHX4,
ZFPL1, ZFR, ZFR2, ZFTRAF1, ZGRF1, ZMAT1, ZMAT2, ZMAT3, ZMAT4, ZMIZ1, ZMIZ2, ZMPSTE24, ZMYM1, ZMYM2, ZMYM3, ZMYM4, ZMYM5, ZMYM6, ZMYND8, ZNF276, ZNF318, ZNF346, ZNF385A, ZNF385B, ZNF385D,
ZNF407, ZNF512, ZNF622, ZNF638, ZNF711, ZNF830, ZNF875, ZNFX1, ZNHIT1, ZNHIT2, ZNHIT6, ZPR1, ZRANB3, ZSWIM1, ZSWIM2, ZSWIM3, ZSWIM4, ZSWIM5, ZSWIM6, ZSWIM7, ZSWIM8, ZSWIM9, ZZEF1, ZZZ3

Genes annotated directly: enables, IBA; IEA (11):
CZIB, TMEM163, C11orf54, QPCT, HRG, A0A8I3P0M8, LITAFD, CRIP1, ITGB1BP2, DHX58, CDIP1

Genes annotated directly: enables, IEA; IBA (11):
- A0A8I3PBF2
- A0A8I3PES0
- ADH4 (alcohol dehydrogenase 4 (class II), pi polypeptide)
- ADH5 (alcohol dehydrogenase 5 (class III), chi polypeptide)
- LOC100856515 (alcohol dehydrogenase 1-like)
- LOC100856533 (alcohol dehydrogenase E chain)
- LOC119864693 (40S ribosomal protein S29-like)
- POLR2L (RNA polymerase II, I and III subunit L)
- SEC24A (SEC24 homolog A, COPII coat complex component)
- SEC24B (SEC24 homolog B, COPII coat complex component)
- SEC24D (SEC24 homolog D, COPII coat complex component)

Genes annotated directly: enables, ISS (5):
BIRC5 GRIN2B MT1E MT2A TIMP2
